Organism: Caenorhabditis elegans
Source: WormEnrichr library RNAi Phenotypes WormBase 2018
Set type: genes associated with a phenotype

Genes (19):
- cyb-2.1 (G2/mitotic-specific cyclin-B)
- ima-2 (Importin subunit alpha-2)
- cyp-31A2 (CYtochrome P450 family)
- smc-4 (Structural maintenance of chromosomes protein 4)
- hmp-2 (Armadillo/beta-catenin-like repeat protein;Beta-catenin-like protein hmp-2)
- T24C4.5 (DNA primase)
- cyp-31A5 (CYtochrome P450 family)
- cyb-2.2 (Cyclin N-terminal domain-containing protein)
- gpr-1 (G-protein regulator 1)
- pri-1 (DNA primase small subunit)
- mex-6 (Zinc finger protein mex-6)
- cyp-31A3 (CYtochrome P450 family)
- mei-1 (Meiotic spindle formation protein mei-1)
- gpr-2 (G-protein regulator 2)
- syf-1 (Pre-mRNA-splicing factor SYF1)
- cyb-1 (G2/mitotic-specific cyclin-B1)
- rfc-3 (Replication factor C subunit 3)
- dli-1 (Dynein light intermediate chain)
- let-99 (Protein let-99)

Gene list: Aba ABp division axis defective early emb WBPhenotype:0001134
